Organism: Homo sapiens
Source: Harmonizome dataset Pathway Commons Protein-Protein Interactions
Set type: interacting protein
Association: protein-protein associations from low-throughput or high-throughput protein-protein interaction data
Measurement: association by data aggregation

Genes (1):
- FBXO6 (F-box protein 6)

Gene list: TMEM231
transmembrane protein 231. This gene encodes a transmembrane protein, which is a component of the B9 complex involved in the formation of the diffusion barrier between the cilia and plasma membrane. Mutations in this gene cause Joubert syndrome (JBTS). Multiple alternatively spliced transcript variants have been found for this gene. [provided by RefSeq, Jan 2013] (NCBI Entrez Gene Database, 79583)
Link: http://www.ncbi.nlm.nih.gov/gene/79583
